GO term: thyroid-stimulating hormone secretion
Species: Rattus norvegicus
Database: Gene Ontology annotations
Description: The regulated release of thyroid-stimulating hormone, a peptide hormone that stimulates the activity of the thyroid gland, from secretory granules in the anterior pituitary.
Identifier: GO:0070460
Synonyms: thyroid stimulating hormone secretion; TSH secretion
Parent terms: is a peptide hormone secretion
Aspect: biological process
Evidence codes: ISO sequence orthology

Genes annotated directly (2):
- Slc16a10 (solute carrier family 16 member 10): acts upstream of or within negative effect, ISO
- Slc16a2 (solute carrier family 16 member 2): acts upstream of or within negative effect, ISO
